complement receptor activity
Homo sapiens, Harmonizome dataset GO Molecular Function Annotations 2025

Combining with any component or product of the complement cascade and transmitting the signal from one side of the membrane to the other to initiate a change in cell activity. (Gene Ontology, GO_0004875)

Link: http://amigo.geneontology.org/amigo/term/GO:0004875
Set type: molecular function
Association: gene-molecular function associations from curated gene annotations
Measurement: association by literature curation

Genes (11):
C5AR1, C3AR1, CMKLR1, FPR3, C5AR2, GPR32, CR2, CR1, FPR2, FPR1, GPR33
